Transcription factor: Vsx1 (visual system homeobox 1)
Species: Mus musculus
Database: DoRothEA, low-confidence levels D and E
Confidence scale: A (highest, curated) to E (lowest, predicted from motifs or co-expression)

Confidence E, positive mode of regulation (222):
4933402J07Rik, Abra, Acss1, Adarb2, Adh1, Aimp1, Ak6, Akap9, Apc, Aplp1, Aptx, Art4, Atp6v1g2, BC035947, Bex1, Bex2, Bicral, Blvrb, Btbd8, Cacnb1, Capn6, Card10, Cast, Ccdc180, Ccpg1,
Cdc50b, Cdc7, Cdh18, Cdkn2c, Cfap91, Chchd7, Chmp6, Chsy1, Clcn5, Clec4d, Clgn, Cnot1, Cog6, Cpsf4l, Cracdl, Creb5, Crem, Crisp2, Csmd1, Csmd3, Csn1s1, Daam2, Dcbld2, Dcx, Ddit4l,
Ddx11, Depdc5, Dhx57, Dld, Dlgap1, Dmtf1, Dmtf1l, Elp1, Erc2, Erich3, Ern1, Fbxo9, Foxp2, Fyn, Galnt16, Gdf2, Glyatl3, Golga4, Golm1, Gopc, Gprasp2, Gprc5c, Greb1, H1f5, Hapln1,
Hcrt, Hfm1, Hipk1, Hmgcs1, Hnrnpc, Htr3a, Impg2, Insc, Iqsec1, Izumo4, Kcna3, Klhl14, Kpna2, Krt25, Lair1, Lix1, Lrig1, Luzp2, Mak, Map2k5, Map4k4, Map6, Mapk10, Mark3, Mcts1,
Mepe, Mgst1, Mindy2, Mitf, Mms19, Morn4, Mt4, Mtfr1, Mtmr6, Mtmr7, Myom3, Ncbp3, Ndnf, Neurl3, Nhsl3, Npvf, Ntrk2, Nxph1, Odad2, Opa3, Or5h17, Or5h18, Or5h19, Or5h22, Or5h23,
Or5h25, Or5h26, Or5m9, Or5m9b, Or8d4, Or9q2, Otx2, Ovol1, Pak1, Pcm1, Phf12, Phf19, Phip, Phox2b, Picalm, Pin4, Pla2g2e, Plekhb1, Ppp2r2a, Ppp6r3, Prmt6, Ptdss1, Ptpn12, Qtrt2, Rab27a,
Rae1, Reck, Rexo5, Rgs22, Rims2, Riox2, Rnf111, Robo2, Rxylt1, Sall4, Scaf4, Sco1, Sec31a, Serpinb3a, Serpinb3b, Serpinb3c, Serpinb3d, Sgsh, Sh3kbp1, Siah1a, Siah1b, Sik3, Six6, Slc12a5, Slc26a3,
Slc46a3, Slc7a13, Slitrk5, Snx2, Sox6, Sp7, Spag6l, Spata6l, Spn, Sptbn4, Srsf5, Sybu, Sycp2l, Sytl2, Taf9, Tafa1, Taok1, Tas2r130, Tfap2a, Tjp2, Tle4, Tmem179, Tmem217, Tmem222, Tmem232,
Tmem40, Tmod2, Tnrc6c, Tomm40, Triqk, Tspoap1, Ube2d3, Ubr4, Usp11, Vars2, Vrk3, Wipf2, Yme1l1, Zfhx3, Zfp428, Zfp473, Zfp64, Zfp652, Zfp706, Zfp853, Zmpste24, Zpld1
